Disease: neurodevelopmental disorder with parkinsonism or other movement abnormalities
Species: Homo sapiens
Database: Rat Genome Database disease ontology annotations
Description: An autosomal recessive intellectual developmental disorder that is characterized by mild to severe developmental delay or intellectual disability and movement abnormalities including spasticity, early onset-parkinsonism with dystonia, myoclonus, or a combination of these and that has material basis in homozygous or compound heterozygous mutation in the EPG5 gene on chromosome 18q12-q21.
Identifier: DOID:0051076
Synonyms: NEDPAM
Parent terms: is a autosomal recessive intellectual developmental disorder
Evidence codes: IAGP association of genotype and phenotype

Genes annotated directly (1):
- EPG5 (ectopic P-granules 5 autophagy tethering factor): IAGP from ClinVar; IAGP from OMIM; IAGP from ClinVar PMID:28492532
